GO0004652 polynucleotide adenylyltransferase activity
Homo sapiens, miEAA, miRWalk GO mature

microRNAs (34):
hsa-miR-615-3p, hsa-miR-193b-3p, hsa-miR-375-3p, hsa-miR-129-2-3p, hsa-miR-18a-3p, hsa-let-7e-5p, hsa-miR-16-5p, hsa-miR-19b-3p, hsa-miR-1301-3p, hsa-miR-324-5p, hsa-miR-130b-3p, hsa-miR-155-5p, hsa-miR-374b-5p, hsa-miR-590-3p, hsa-miR-320a-3p, hsa-miR-33a-5p, hsa-miR-877-5p, hsa-miR-92a-3p, hsa-miR-93-3p, hsa-let-7c-5p, hsa-miR-26a-5p, hsa-let-7b-5p, hsa-miR-30c-5p, hsa-miR-193a-3p, hsa-miR-331-3p,
hsa-miR-484, hsa-miR-148a-3p, hsa-miR-342-3p, hsa-miR-18a-5p, hsa-miR-98-5p, hsa-miR-17-5p, hsa-miR-183-5p, hsa-miR-93-5p, hsa-miR-503-5p
